Organism: Homo sapiens
Source: Rat Genome Database disease ontology annotations
Further genes annotated only to more specific terms: 344
Evidence codes: EXP inferred from experiment; IAGP association of genotype and phenotype; IEP expression pattern; ISO sequence orthology

Genes annotated directly (37):
- KLRK1 (killer cell lectin like receptor K1): ISO PMID:18160433
- KLK6 (kallikrein related peptidase 6): IAGP PMID:12023317
- CXCR2 (C-X-C motif chemokine receptor 2): ISO PMID:19616545
- QKI (QKI, KH domain containing RNA binding): EXP from CTD PMID:16245024
- KCNJ10 (potassium inwardly rectifying channel subfamily J member 10): ISO PMID:24070676
- FGF2 (fibroblast growth factor 2): ISO PMID:11020217
- FGFR1 (fibroblast growth factor receptor 1): ISO PMID:11020217
- PRRX1 (paired related homeobox 1): EXP from CTD PMID:30566868
- SCD (stearoyl-CoA desaturase): ISO PMID:9751207
- TSLP (thymic stromal lymphopoietin): ISO PMID:24668732
- HDAC1 (histone deacetylase 1): ISO PMID:20037577
- TP53 (tumor protein p53): EXP from CTD PMID:18550754
- PTGS2 (prostaglandin-endoperoxide synthase 2): IEP PMID:14694045; ISO PMID:21530210
- FGFR3 (fibroblast growth factor receptor 3): ISO PMID:11020217
- MBP (myelin basic protein): EXP from CTD PMID:2580064; ISO PMID:10212300
- ENTPD1 (ectonucleoside triphosphate diphosphohydrolase 1): ISO PMID:17239402
- NEFL (neurofilament light chain): disease progression, IEP PMID:31383792
- CD80 (CD80 molecule): IEP PMID:21310664
- PMP22 (peripheral myelin protein 22): EXP from CTD PMID:20739560
- CCR2 (C-C motif chemokine receptor 2): ISO PMID:18076762
- TUBB4A (tubulin beta 4A class IVa): ISO PMID:28393430
- MYC (MYC proto-oncogene, bHLH transcription factor): treatment, IAGP PMID:22076651
- PPP1R15A (protein phosphatase 1 regulatory subunit 15A): severity, ISO PMID:18818381
- MRS2 (magnesium transporter MRS2): ISO PMID:21253565
- MAPK1 (mitogen-activated protein kinase 1): ISO PMID:27596241
- MOG (myelin oligodendrocyte glycoprotein): EXP from CTD PMID:23360710
- NRG1 (neuregulin 1): ISO PMID:30931926
- NKX2-2 (NK2 homeobox 2): ISO PMID:15048854
- ACSBG1 (acyl-CoA synthetase bubblegum family member 1): ISO PMID:17722065
- S100B (S100 calcium binding protein B): ISO PMID:21885671
- MAT1A (methionine adenosyltransferase 1A): EXP from CTD PMID:8770875
- CSPG4 (chondroitin sulfate proteoglycan 4): ISO PMID:22078261
- SHH (sonic hedgehog signaling molecule): treatment, ISO PMID:15128833
- IGF1 (insulin like growth factor 1): EXP from CTD PMID:9452187
- SIRT1 (sirtuin 1): EXP from CTD PMID:23547115
- PTCH1 (patched 1): treatment, ISO PMID:15128833
- TNF (tumor necrosis factor): treatment, ISO PMID:7479982

Disease: demyelinating disease
A central nervous system disease that is characterized by damage to the myelin sheath present around nerve axons.
Identifier: DOID:3213
Synonyms: Clinically Isolated CNS Demyelinating Syndrome; demyelinating diseases; Demyelinating Disorder; Demyelinating Disorders; Demyelination; Demyelinations
Parent terms: is a neurodegenerative disease
Child terms with annotated genes: polyradiculoneuropathy (12); central pontine myelinolysis (2); progressive multifocal leukoencephalopathy (1); Demyelinating Autoimmune Diseases, CNS (309); Subacute Combined Degeneration (2); Hereditary Central Nervous System Demyelinating Diseases (55)
